microRNA set: Cardiomyopathy Dilated
Species: Homo sapiens
Database: miEAA, MNDR precursor

microRNAs (12):
hsa-mir-663a, hsa-mir-124-3, hsa-mir-203a, hsa-mir-451a, hsa-mir-151a, hsa-mir-1972-1, hsa-mir-1184-1, hsa-mir-371a, hsa-mir-509-1, hsa-mir-664a, hsa-mir-486-1, hsa-mir-124-2
